# unilateral cleft palate

Organism: Mus musculus
Source: Mouse Genome Informatics, Mammalian Phenotype annotations of single-gene genotypes

fissure of the palate located on either the left or right side but not both

Genes whose perturbation gives this phenotype (1):
- Zeb1 (zinc finger E-box binding homeobox 1): Zeb1<Tw>/Zeb1<Tw> PMID:13539273

Identifier: MP:0021211
Parent terms: is a non-midline cleft palate
